# MP_SMALL_MECKEL_S_CARTILAGE

Organism: Mus musculus
Source: MSigDB 2026.2.Mm, Mammalian Phenotype Ontology

reduced size of the cartilage bar in the mandibular arch that forms a temporary supporting structure in the embryonic mandible and gives rise to middle ear bones and sphenomandibular and anterior malleolar ligaments

Members (14):
- Bmp7 (bone morphogenetic protein 7)
- Col11a1 (collagen, type XI, alpha 1)
- Dlx5 (distal-less homeobox 5)
- Dph1 (diphthamide biosynthesis 1)
- Egfr (epidermal growth factor receptor)
- Flvcr1 (feline leukemia virus subgroup C cellular receptor 1)
- Foxc1 (forkhead box C1)
- Foxc2 (forkhead box C2)
- Pitx2 (paired-like homeodomain transcription factor 2)
- Prdm16 (PR domain containing 16)
- Psph (phosphoserine phosphatase)
- Ror2 (receptor tyrosine kinase-like orphan receptor 2)
- Rspo2 (R-spondin 2)
- Tmem107 (transmembrane protein 107)

Exact source: MP:0030026
